PFOCR Pathway Figure Associations 2024
Organism: Homo sapiens
Source: Harmonizome
Sets of genes/proteins extracted from pathway figures in research publications using optical character recognition, updated for 2024

## PMC2267714__F3
Gene expression changes detected in selected pathways in M group (Pathway Figure Optical Character Recognition, )
Genes: ATR, CDR2, PCNA

## PMC10875059__F1
Metabolic pathway of risperidone (Pathway Figure Optical Character Recognition, )
Genes: ABCB1, CYP2D6, CYP3A4, CYP3A5, UGT1A1

## PMC2939232__F10
Acute hyperglycemia rapidly stimulates VEGF mRNA translation in the kidney. Role of angiotensin type 2 receptor (AT2) (Pathway Figure Optical Character Recognition, )
Genes: EEF2, EEF2K, MTOR

## PMC2645908__F5
Model showing RBR3 role in the RBR/E2F pathway controlling the expression of MCM2-7 genes, DNA replication, and cell transformation (Pathway Figure Optical Character Recognition, )
Genes: MCM2, MCM3, MCM4, MCM5, MCM6, MCM7

## PMC11352233__F7
HER2/epidermal growth factor receptor (EGFR) signalling pathway in breast cancer (Pathway Figure Optical Character Recognition, )
Genes: EGFR, SMAD2, SMAD3, SMAD4

## PMC3177754__F4
RIG-I Like Receptors and Their Signaling Crosstalk in the Regulation of Antiviral Immunity (Pathway Figure Optical Character Recognition, )
Genes: BCL10, CARD9, CASP1, IL1B, IRF3, NOD2

## PMC2647860__F7
p53, Cyclin-dependent Kinase and Abnormal Amplification of Centrosomes (Pathway Figure Optical Character Recognition, )
Genes: CDC25A, CDC25B, CDC25C, PLK1

## PMC2349985__F1
Role of Leukotriene B4 Receptors in Rheumatoid Arthritis (Pathway Figure Optical Character Recognition, )
Genes: IL1B, LTA, LTB

## PMC11034122__F7
Different pathways activated in A (Pathway Figure Optical Character Recognition, )
Genes: MVD, RPE, XK

## PMC11012138__F3
Oxygen sensing and HIF pathway activation in embryonic neurogenesis (Pathway Figure Optical Character Recognition, )
Genes: ASCL2, CTNNB1, DLX3, EPO, PAX6

## PMC2386254__F11
A Bacterial Cytotoxin Identifies the RhoA Exchange Factor Net1 as a Key Effector in the Response to DNA Damage (Pathway Figure Optical Character Recognition, )
Genes: C3, NET1, RHOA

## PMC11000535__F3
STAT3, EMT-TFs, miRNAs and lncRNAs form complex network to regulate EMT (Pathway Figure Optical Character Recognition, )
Genes: STAT3, TWIST1, ZEB1

## PMC11284386__F1
Systemic and renal iron homeostasis (Pathway Figure Optical Character Recognition, )
Genes: EPO, ERFE, HIF1A, STAT3

## PMC10300995__F2
Altered amino acid metabolism and potential drugs in DLBCL (Pathway Figure Optical Character Recognition, )
Genes: GLS, MYC, PRMT5, SIRT3

## PMC3148577__F3
A heterotrophic plant cells (Pathway Figure Optical Character Recognition, )
Genes: CIT, MAL, VASP

## PMC10931608__F11
Signaling pathways involving MISP (Pathway Figure Optical Character Recognition, )
Genes: MISP, OIP5, STAT3

## PMC10419859__F2
ATX/LPA signaling pathway in different inflammatory diseases (Pathway Figure Optical Character Recognition, )
Genes: LPA, LPL, RHO

## PMC2774752__F1
Puzzles, promises and a cure for ageing (Pathway Figure Optical Character Recognition, )
Genes: BAX, BCL2, PI3, PTEN

## PMC10982685__F1
Integration of Psat1 into glycolysis and the serine biosynthetic pathway and its contribution to additional signaling mechanisms (Pathway Figure Optical Character Recognition, )
Genes: ATF4, PHGDH, PSAT1, PSPH

## PMC3060239__F5
Model of the RBP-ROH/STRA6/JAK/STAT pathway (Pathway Figure Optical Character Recognition, )
Genes: JAK2, SOCS3, STRA6

## PMC10266770__F1
STAT2 deficiency and other inborn and acquired defects of type I IFN signaling result in susceptibility to viral infections (Pathway Figure Optical Character Recognition, )
Genes: JAK1, STAT1, STAT2, TYK2

## PMC10990851__F9
Integrated transcriptomic and metabolomic analysis reveals the regulation mechanism of early bolting and flowering in two cultivars of Angelica sinensis (Pathway Figure Optical Character Recognition, )
Genes: COP1, ELF3, PRR7, PRR9

## PMC10891054__F9
PART1/AC007728 (Pathway Figure Optical Character Recognition, )
Genes: FCGBP

## PMC1868540__F1
Canonical Wnt Signaling Pathway (Pathway Figure Optical Character Recognition, )
Genes: APC, CTNNB1, LRP5

## PMC11048425__F5
Proposed metabolic routes associated with lipid and Beta-carotene biosynthetic pathways in ΔcarRP WJ11 in comparison with the WJ11 strain (Pathway Figure Optical Character Recognition, )
Genes: CIT, GLA, NAGLU, NDP

## PMC10960729__F3
Signal transduction mechanism of cGAS–STING (Pathway Figure Optical Character Recognition, )
Genes: CGAS, IRF3, TBK1

## PMC10623085__F7
Proposed signaling pathway by which NE mediates HepG2 cell proliferation (Pathway Figure Optical Character Recognition, )
Genes: PDK1, RHEB, TSC1, TSC2

## PMC10723408__F1
Workflow and methodology used in this work (Pathway Figure Optical Character Recognition, )
Genes: CIT, EMD, SET, VIT

## PMC151039__F1
The classical pathway for bile acid synthesis begins with CYP7A1, which converts cholesterol into 7Alpha-hydroxycholesterol (Pathway Figure Optical Character Recognition, )
Genes: CYP39A1, CYP7A1, CYP7B1

## PMC10311035__F3
Wnt signaling: Essential roles in osteoblast differentiation, bone metabolism and therapeutic implications for bone and skeletal disorders (Pathway Figure Optical Character Recognition, )
Genes: APC, CTNNB1, MLST8, TSC1, TSC2

